# posterior polymorphous corneal dystrophy 1

Organism: Homo sapiens
Source: Alliance of Genome Resources disease annotations
Evidence codes: IAGP association of genotype and phenotype

A posterior polymorphous corneal dystrophy that has material basis in autosomal dominant inheritance of mutation in the OVOL2 gene on chromosome 20p11.23.

Associated genes (2):
- OVOL2 (ovo like zinc finger 2): implicated, IAGP
- VSX1 (visual system homeobox 1): implicated, IAGP PMID:16384943

Identifier: DOID:0110855
Synonyms: CHED1; corneal endothelial dystrophy 1; corneal endothelial dystrophy 1, autosomal dominant; hereditary polymorphous posterior corneal dystrophy; Maumenee corneal dystrophy; OVOL2-related condition
Parent terms: is a autosomal dominant disease; is a posterior polymorphous corneal dystrophy
